Organism: Homo sapiens
Source: GenCC gene-disease validity submissions

Genes (1):
- ANKS3 (ankyrin repeat and sterile alpha motif domain containing 3): limited (autosomal recessive, Ambry Genetics)

Disease: laterality defects, autosomal dominant
Identifier: MONDO:0010991
